gamma-glutamylaminecyclotransferase activity
Caenorhabditis elegans, Gene Ontology annotations

Catalysis of the reaction: epsilon-(L-gamma-glutamyl)-L-lysine = L-lysine + 5-oxo-L-proline.

Identifier: GO:0061929
Parent terms: is a amidine-lyase activity
Aspect: molecular function
Evidence codes: IEA electronic annotation

Genes annotated directly (1):
- F42A10.9 (Gamma-glutamylcyclotransferase family protein): enables, IEA
